# lipid storage (GO:0019915)

Organism: Drosophila melanogaster
Source: FlyEnrichr library GO Biological Process GeneRIF Predicted zscore
Set type: genes predicted for the term from their co-expression with genes already linked to it

Genes (71):
- dco (discs overgrown)
- CycA (Cyclin A)
- Gos28 (Golgi SNARE, 28 kDa)
- smg (smaug)
- Kap-alpha1 (karyopherin alpha1)
- Cdk2 (Cyclin-dependent kinase 2)
- lok (loki)
- Tl (Toll)
- rdx (roadkill)
- Top2 (Topoisomerase 2)
- bam (bag of marbles)
- pelo (pelota)
- polo (polo)
- ago (archipelago)
- grau (grauzone)
- polybromo (polybromo)
- ebi (ebi)
- Tudor-SN (Tudor staphylococcal nuclease)
- phr6-4 ((6-4)-photolyase)
- apt (apontic)
- Topors (Topoisomerase I-interacting protein)
- otu (ovarian tumor)
- Ada2b (transcriptional Adaptor 2b)
- Top1 (Topoisomerase 1)
- Nop60B (Nucleolar protein at 60B)
- Sse (Separase)
- Sfmbt (Scm-related gene containing four mbt domains)
- elgi (early girl)
- me31B (maternal expression at 31B)
- hb (hunchback)
- Pten (Phosphatase and tensin homolog)
- gnu (giant nuclei)
- Syx13 (Syntaxin 13)
- ck (crinkled)
- Pxt (Peroxinectin-like)
- Cbl (Cbl proto-oncogene)
- gus (gustavus)
- retn (retained)
- dup (double parked)
- chif (chiffon)
- MAN1 (MAN1)
- pim (pimples)
- cav (caravaggio)
- Art1 (Arginine methyltransferase 1)
- SuUR (Suppressor of Under-Replication)
- Mad (Mothers against dpp)
- Gem3 (Gemin 3)
- Kdm5 (Lysine demethylase 5)
- mol (moladietz)
- Mcm10 (Minichromosome maintenance 10)
- elg1 (enhanced level of genomic instability 1)
- CycD (Cyclin D)
- Ptp61F (Protein tyrosine phosphatase 61F)
- Larp7 (La related protein 7)
- gwl (greatwall)
- grp (grapes)
- Cul1 (Cullin 1)
- tor (torso)
- Grip71 (Grip71)
- nito (spenito)
- sub (subito)
- BigH1 (Histone H1 variant BigH1)
- SoYb (Sister of Yb)
- spag (spaghetti)
- BEAF-32 (Boundary element-associated factor of 32kD)
- cact (cactus)
- lola (longitudinals lacking)
- CG6927 (uncharacterized protein)
- msl-1 (male-specific lethal 1)
- Rtf1 (Rtf1)
- gcl (germ cell-less)
